Compounds and their targets, Probes & Drugs
Organism: Homo sapiens

PD234999: REP (covalent; biochemical pActivity 5.94; cellular pActivity 5.94)
PD168696: REP (covalent; biochemical pActivity 5.96)
PD235001: REP (covalent; biochemical pActivity 5.96; cellular pActivity 5.96)
PD168716: REP (covalent; biochemical pActivity 5.97)
PD168734: REP (covalent; biochemical pActivity 5.98)
PD225017: REP (covalent; biochemical pActivity 6.01)
PD225007: REP (covalent; biochemical pActivity 6.04)
PD225002: REP (covalent; biochemical pActivity 6.07)
PD225016: REP (covalent; biochemical pActivity 6.08)
PD224350: REP (covalent; biochemical pActivity 6.14; cellular pActivity 6.14)
PD234954: REP (covalent; biochemical pActivity 6.14; cellular pActivity 6.14)
PD168680: REP (covalent; biochemical pActivity 6.16)
PD168684: REP (covalent; biochemical pActivity 6.16)
MPro 13b: REP (covalent; biochemical pActivity 6.17)
PD168698: REP (covalent; biochemical pActivity 6.18)
PD168682: REP (covalent; biochemical pActivity 6.19)
PD234897: REP (covalent; biochemical pActivity 6.21)
PD234892: REP (covalent; biochemical pActivity 6.21; cellular pActivity 6.21)
PD168690: REP (covalent; biochemical pActivity 6.26)
PD225011: REP (covalent; biochemical pActivity 6.28)
PD168742: REP (covalent; biochemical pActivity 6.3)
PD234908: REP (covalent; biochemical pActivity 6.32)
PD235166: REP (covalent; biochemical pActivity 6.33)
PD168805: REP (covalent; biochemical pActivity 6.34)
PD168807: REP (covalent; biochemical pActivity 6.35)
PD168755: REP (covalent; biochemical pActivity 6.41)
PD168756: REP (covalent; biochemical pActivity 6.41)
PD168768: REP (covalent; biochemical pActivity 6.42)
PD225006: REP (covalent; biochemical pActivity 6.42)
PD234905: REP (covalent; biochemical pActivity 6.42)
PD234911: REP (covalent; biochemical pActivity 6.42)
PD168777: REP (covalent; biochemical pActivity 6.43); CTSL (biochemical pActivity 5.79); CTSK (biochemical pActivity 7.38)
PD234919: REP (covalent; biochemical pActivity 6.43; cellular pActivity 6.43)
PD168766: REP (covalent; biochemical pActivity 6.44)
PD168770: REP (covalent; biochemical pActivity 6.44)
PD234888: REP (covalent; biochemical pActivity 6.44; cellular pActivity 6.44)
PD168708: REP (covalent; biochemical pActivity 6.46)
PD234966: REP (covalent; biochemical pActivity 6.46; cellular pActivity 6.46)
PD234972: REP (covalent; biochemical pActivity 6.46; cellular pActivity 6.46)
PD235167: REP (covalent; biochemical pActivity 6.48)
